Organism: Homo sapiens
Source: miEAA, GO Annotations indirect mature

microRNAs (103):
hsa-miR-6516-5p hsa-miR-6733-5p hsa-miR-329-5p hsa-miR-6857-3p hsa-miR-4790-3p hsa-miR-302b-5p hsa-miR-3122 hsa-miR-877-5p hsa-miR-552-3p hsa-miR-6835-3p hsa-miR-501-5p hsa-miR-6830-5p hsa-miR-4755-5p hsa-miR-6715b-3p hsa-miR-302c-5p hsa-miR-4513 hsa-miR-4796-3p hsa-miR-4477a hsa-miR-3153 hsa-miR-6758-3p hsa-miR-106b-5p hsa-miR-32-3p hsa-miR-103a-3p hsa-miR-4269 hsa-miR-6856-5p
hsa-miR-31-5p hsa-miR-204-5p hsa-miR-940 hsa-miR-1236-3p hsa-miR-7106-5p hsa-miR-1292-5p hsa-miR-483-5p hsa-miR-4742-5p hsa-miR-133b hsa-miR-4446-5p hsa-miR-378a-3p hsa-miR-125a-3p hsa-miR-6739-5p hsa-miR-5047 hsa-miR-639 hsa-miR-561-3p hsa-miR-765 hsa-miR-20a-5p hsa-miR-20b-5p hsa-miR-17-5p hsa-miR-4692 hsa-miR-495-3p hsa-miR-548e-5p hsa-miR-4464 hsa-miR-223-5p
hsa-miR-519d-3p hsa-miR-4471 hsa-miR-374a-5p hsa-miR-4646-3p hsa-miR-500a-5p hsa-miR-4439 hsa-miR-6513-5p hsa-miR-374b-5p hsa-miR-6809-5p hsa-miR-548at-5p hsa-miR-6895-5p hsa-miR-4782-3p hsa-miR-302d-5p hsa-miR-887-5p hsa-miR-5006-3p hsa-miR-6766-3p hsa-miR-211-5p hsa-miR-139-3p hsa-miR-324-5p hsa-miR-3913-5p hsa-miR-5688 hsa-miR-605-3p hsa-miR-600 hsa-miR-8059 hsa-miR-93-5p
hsa-miR-450a-1-3p hsa-miR-3185 hsa-miR-200a-5p hsa-miR-4433b-5p hsa-miR-1301-3p hsa-miR-6832-3p hsa-miR-219a-5p hsa-miR-548ah-5p hsa-miR-4748 hsa-miR-6715b-5p hsa-miR-6855-3p hsa-miR-623 hsa-miR-6758-5p hsa-miR-3136-5p hsa-miR-7151-3p hsa-miR-7156-3p hsa-miR-107 hsa-miR-943 hsa-miR-4514 hsa-miR-526b-3p hsa-miR-3175 hsa-miR-138-5p hsa-miR-200b-5p hsa-miR-3609 hsa-miR-4779
hsa-miR-6783-5p hsa-miR-106a-5p hsa-miR-193b-3p

microRNA set: positive regulation of hematopoietic stem cell differentiation (GO:1902038)
